# central nervous system myelin maintenance (GO:0032286)

Organism: Homo sapiens
Source: miEAA, GO Annotations indirect mature

microRNAs (212):
hsa-miR-105-5p, hsa-miR-1299, hsa-miR-211-5p, hsa-miR-7109-5p, hsa-miR-6848-5p, hsa-miR-524-5p, hsa-miR-6512-5p, hsa-miR-376a-5p, hsa-miR-520d-5p, hsa-miR-21-5p, hsa-miR-221-3p, hsa-miR-216a-5p, hsa-miR-181b-5p, hsa-miR-217-5p, hsa-miR-18a-5p, hsa-miR-6731-5p, hsa-miR-155-5p, hsa-miR-142-5p, hsa-miR-520a-5p, hsa-miR-214-3p, hsa-miR-152-3p, hsa-miR-5787, hsa-miR-7853-5p, hsa-miR-3658, hsa-miR-193a-3p,
hsa-miR-377-3p, hsa-miR-320a-3p, hsa-miR-4781-5p, hsa-miR-3671, hsa-miR-4430, hsa-miR-3191-5p, hsa-miR-1237-5p, hsa-miR-516b-5p, hsa-miR-25-3p, hsa-miR-744-3p, hsa-miR-548z, hsa-miR-429, hsa-miR-181c-5p, hsa-miR-20a-5p, hsa-miR-19a-3p, hsa-miR-302a-3p, hsa-miR-3659, hsa-miR-330-5p, hsa-miR-494-5p, hsa-miR-4254, hsa-miR-2861, hsa-miR-6846-5p, hsa-miR-25-5p, hsa-miR-190b-5p, hsa-miR-376b-3p,
hsa-miR-15a-5p, hsa-miR-718, hsa-miR-130a-3p, hsa-miR-424-5p, hsa-miR-6842-3p, hsa-miR-3678-3p, hsa-miR-425-5p, hsa-miR-145-5p, hsa-miR-106a-5p, hsa-miR-650, hsa-miR-26a-2-3p, hsa-miR-1286, hsa-miR-200c-5p, hsa-miR-205-5p, hsa-miR-623, hsa-miR-34a-3p, hsa-miR-301a-3p, hsa-miR-106a-3p, hsa-miR-378d, hsa-miR-543, hsa-miR-4749-5p, hsa-miR-93-5p, hsa-miR-6838-5p, hsa-miR-22-3p, hsa-miR-519a-3p,
hsa-miR-6824-3p, hsa-miR-548bb-3p, hsa-miR-103a-3p, hsa-miR-6074, hsa-miR-6889-5p, hsa-miR-92b-3p, hsa-miR-301b-3p, hsa-miR-128-3p, hsa-miR-3201, hsa-miR-4665-5p, hsa-miR-4486, hsa-miR-301a-5p, hsa-miR-5706, hsa-miR-6873-3p, hsa-miR-518c-3p, hsa-miR-370-5p, hsa-miR-378i, hsa-miR-4755-5p, hsa-miR-4488, hsa-miR-548as-3p, hsa-miR-4661-3p, hsa-miR-4791, hsa-miR-193b-3p, hsa-miR-32-5p, hsa-miR-7110-3p,
hsa-miR-106b-3p, hsa-miR-1250-3p, hsa-miR-382-5p, hsa-miR-7855-5p, hsa-miR-23b-3p, hsa-miR-29b-3p, hsa-miR-107, hsa-miR-17-3p, hsa-miR-4731-5p, hsa-miR-422a, hsa-miR-26a-5p, hsa-miR-6764-3p, hsa-miR-17-5p, hsa-miR-155-3p, hsa-miR-26b-5p, hsa-miR-3120-3p, hsa-miR-6884-5p, hsa-miR-4328, hsa-miR-195-5p, hsa-miR-4722-5p, hsa-miR-10a-5p, hsa-miR-7856-5p, hsa-miR-486-5p, hsa-miR-378f, hsa-miR-3612,
hsa-miR-8085, hsa-miR-652-5p, hsa-miR-519d-3p, hsa-miR-29a-5p, hsa-miR-6826-5p, hsa-miR-29a-3p, hsa-miR-497-5p, hsa-miR-376a-3p, hsa-miR-4505, hsa-miR-873-5p, hsa-miR-1287-5p, hsa-miR-204-5p, hsa-miR-485-5p, hsa-miR-200a-3p, hsa-miR-378b, hsa-miR-4638-3p, hsa-miR-607, hsa-miR-378h, hsa-miR-1275, hsa-miR-20b-5p, hsa-miR-4782-5p, hsa-miR-889-5p, hsa-miR-922, hsa-miR-144-3p, hsa-miR-3652,
hsa-miR-3175, hsa-miR-106b-5p, hsa-miR-8485, hsa-miR-181a-5p, hsa-miR-92a-3p, hsa-miR-200c-3p, hsa-miR-21-3p, hsa-miR-19b-3p, hsa-miR-200a-5p, hsa-miR-3938, hsa-miR-15b-5p, hsa-miR-638, hsa-miR-494-3p, hsa-miR-378e, hsa-miR-18a-3p, hsa-miR-571, hsa-miR-2467-3p, hsa-miR-8080, hsa-miR-3144-3p, hsa-miR-26a-1-3p, hsa-miR-492, hsa-miR-6817-3p, hsa-miR-4272, hsa-miR-3152-3p, hsa-miR-548av-3p,
hsa-miR-1228-5p, hsa-miR-4259, hsa-miR-890, hsa-miR-130b-3p, hsa-miR-518c-5p, hsa-miR-130a-5p, hsa-miR-548ac, hsa-miR-29c-3p, hsa-miR-141-3p, hsa-miR-5006-3p, hsa-miR-4443, hsa-miR-548d-3p, hsa-miR-222-3p, hsa-miR-3116, hsa-miR-20a-3p, hsa-miR-548h-3p, hsa-miR-6803-5p, hsa-miR-603, hsa-miR-92a-1-5p, hsa-miR-5586-3p, hsa-miR-153-3p, hsa-miR-519c-3p, hsa-miR-10b-5p, hsa-miR-23a-3p, hsa-miR-4653-3p,
hsa-miR-326, hsa-miR-216b-3p, hsa-miR-4697-5p, hsa-miR-6777-5p, hsa-miR-6832-3p, hsa-miR-6751-5p, hsa-miR-378a-3p, hsa-miR-525-5p, hsa-miR-182-5p, hsa-miR-4706, hsa-miR-378c, hsa-miR-16-5p
